Organism: Mus musculus
Source: miEAA, miRWalk GO mature

microRNAs (37):
- mmu-let-7b-5p
- mmu-miR-106a-5p
- mmu-miR-122-5p
- mmu-miR-124-3p
- mmu-miR-125a-5p
- mmu-miR-125b-5p
- mmu-miR-136-5p
- mmu-miR-140-5p
- mmu-miR-149-5p
- mmu-miR-15a-5p
- mmu-miR-17-5p
- mmu-miR-181a-5p
- mmu-miR-181b-5p
- mmu-miR-184-3p
- mmu-miR-190a-5p
- mmu-miR-191-5p
- mmu-miR-19b-3p
- mmu-miR-20b-5p
- mmu-miR-223-3p
- mmu-miR-24-3p
- mmu-miR-26a-5p
- mmu-miR-290a-3p
- mmu-miR-297a-5p
- mmu-miR-301b-3p
- mmu-miR-30e-5p
- mmu-miR-324-3p
- mmu-miR-340-5p
- mmu-miR-34b-5p
- mmu-miR-362-5p
- mmu-miR-425-5p
- mmu-miR-451a
- mmu-miR-483-3p
- mmu-miR-541-5p
- mmu-miR-574-5p
- mmu-miR-758-3p
- mmu-miR-7b-5p
- mmu-miR-9-5p

microRNA set: GO0005575 cellular component
